Organism: Homo sapiens
Source: ChEA3 tissue library, muscle
Content: genes co-expressed with the factor in samples of this tissue

Co-expressed genes (300):
INSIG2, SLC2A1, PFKFB4, EFNA3, RAB20, HILPDA, NDRG1, CYP26A1, EPO, ZNF395, KRT19, BARX1, SLC2A3, FAM162A, KDM3A, BNIP3, FGF11, DDIT4, ISM2, SEMA4B, VPS37D, ANKRD37, SERPINB9, SMAP1, SYNDIG1L,
DDX41, GPI, CCNI, C19orf67, SEMA3F, TET1, HK2, P4HA1, BEND5, C8orf58, RNMT, RCOR2, ENO2, GAD1, C2orf72, PLPPR5, GZMM, GRIN3B, DARS1, CCNG1, ESPN, WASL, PGK1, FAM117B, ANKZF1,
RSBN1, ARHGAP45, GABRD, VEGFA, SLC2A14, NYAP1, MTFP1, LEMD1, PHF21A, SEC24B, ADCY8, DRAM2, RAB38, POFUT4, AK4, ERO1A, FOXA3, KCNN1, NCKIPSD, PNRC1, CHRNA3, RHOU, GOLPH3L, FAXDC2, HBP1,
ARRDC3, MNMIP1, TSC22D1, LDHA, KLF11, KISS1R, BBC3, PRTG, EFNA4, LMNTD2, NMB, BNIP3L, CDKN1B, MCHR1, ZNF770, CPOX, SLC25A36, PIK3IP1, CCNB1IP1, PHF1, ZSWIM5, NFIL3, SDAD1P1, RLF, ANKRD33B,
NFYB, CCKBR, FBXO42, WDSUB1, ARID3B, UBE2R2, BHLHE23, ZNF581, CRKL, DLG4, JMY, LTB, HTR1E, PDK3, NXPH3, ALDOC, POLR1D, SNCB, DNPEP, DUX4L20, DUX4L22, DUX4L23, DUX4L24, SIAH2, CERT1,
RIOK3, LMBRD1, CASKIN1, PPP2R5B, MPP2, DNAJB2, FAM219A, GNA13, FAM13A, RNF150, SLC22A7, SAV1, PCNP, HDAC5, ACKR3, MLLT3, NCK1, ZNF12, DPY19L2P3, SYF2, ENO1, EMC2, IGFBP2, PBX3, GOLGA2P7,
ARG2, PLEKHA2, ST13, IRF2BP2, CAMLG, DNAJB9, RP11-561C5.4, CREBRF, NGLY1, IGBP1, ZNF516, TNKS, UNC119, RNF38, LNPK, RHOQ, OSER1, THAP8, WSB1, ATF2, SPAG4, MAP2K5, DYM, COPS2, NEURL3,
FBXO21, FUT5, DISP3, SPATA13, GPRC5C, CREB3L4, RAB3A, ACVR1B, CD300A, TBC1D22B, HECA, HSDL1, SOS1, VPS37A, RASSF7, KDM5B, WDR54, USP30, GAPDH, KDM2B, CDH10, SLC8A2, GCHFR, ABCB6, RNF13,
CFAP77, TRIM71, PPP1R13L, KCNQ2, WDR48, SDCBP2, NDNF, VEGFB, CXCR4, NELFA, CCDC28A, DENND1C, NT5DC1, BAIAP3, EGLN1, F2RL1, VAMP4, PHB1P17, SINHCAF, VEZF1, RYBP, ANKMY2, FEZF1, KDM4B, NEFL,
SAP30L, AZI2, GALM, PHF3, CEP57, MKRN1, KIF5C, SYS1, PIM3, ANO6, CREG1, WDR45B, GBE1, DYNC2I1, FZD10, FBXO17, KLF10, RNF111, BBX, NARF, IFNGR1, PHF21B, IRF2, TVP23C-CDRT4, UBE2E2,
FOXP4, NFKBIL1, TMEM92, LYN, MSANTD3-TMEFF1, KCTD11, PIM1, FAM8A1, ZSCAN26, RANBP9, FEM1C, SLC40A1, CDK19, PNCK, NRN1, TPD52, RP1-37E16.12, ZNF792, RP11-69M1.1, RHOT1, ATP5PBP4, LHX1, BOD1, BTBD2, TMEM74B,
WRNIP1, RP11-56B16.2, PCSK4, PFKFB3, DCAF10, STX7, ZBTB34, GGA2, IGIP, TF, ANGPT1, PLEKHA8, PPP1CC, ALDOA, VLDLR, MBNL2, SNX2, LONRF1, RNF130, LETMD1, RP11-34P13.15, OXR1, TPI1, CHPT1, TMEM51

Transcription factor: MXI1 (MAX interactor 1, dimerization protein)
